Organism: Homo sapiens
Source: Harmonizome dataset InterPro Predicted Protein Domain Annotations
Set type: protein domain
Association: protein-protein domain associations by sequence similarity to domain signatures
Measurement: association by computational motif search

Genes (55):
ASCC2, CBL, CUEDC1, DCUN1D1, DCUN1D2, DHX57, DMRT3, DMRTA1, DMRTA2, FAF2, HUWE1, ILRUN, LATS1, LATS2, N4BP2, NBR1, NSFL1C, NUB1, NXF1, NXF2, RAD23A, RAD23B, RHBDD3, RNF31, SPATS2,
SPATS2L, SQSTM1, TDP2, TDRD3, TNRC6C, TOLLIP, TSFM, UBAC1, UBAC2, UBALD1, UBALD2, UBAP1, UBAP2, UBAP2L, UBASH3A, UBASH3B, UBE2K, UBL7, UBQLN1, UBQLN2, UBQLN3, UBQLN4, UBXN1, UBXN7, USP13,
USP24, USP25, USP28, USP5, VPS13D

Set: UBA-like
Link: https://www.ebi.ac.uk/interpro/entry/IPR009060
